Organism: Homo sapiens
Source: miEAA, miRTarBase mature

microRNAs (1):
hsa-miR-615-3p

microRNA set: CPT1C
